# hair follicle cell proliferation

Organism: Bos taurus
Source: Gene Ontology annotations
Aspect: biological process
Evidence codes: IEA electronic annotation

The multiplication or reproduction of hair follicle cells, resulting in the expansion of a cell population.

Genes annotated directly (1):
- RHBDF2 (rhomboid 5 homolog 2): involved in, IEA

Identifier: GO:0071335
Parent terms: is a cell population proliferation
